# basophil activation involved in immune response

Organism: Canis lupus familiaris
Source: Gene Ontology annotations
Aspect: biological process
Evidence codes: IBA biological aspect of ancestor; IEA electronic annotation

A change in morphology and behavior of a basophil resulting from exposure to a cytokine, chemokine, soluble factor, or to (at least in mammals) an antigen which the basophil has specifically bound via IgE bound to Fc-epsilonRI receptors, leading to the initiation or perpetuation of an immune response.

Genes annotated directly (1):
- KARS1 (lysyl-tRNA synthetase 1): involved in, IBA; IEA

Identifier: GO:0002276
Parent terms: is a leukocyte activation involved in immune response; is a basophil activation; part of myeloid cell activation involved in immune response
